Organism: Drosophila melanogaster
Source: Gene Ontology annotations
Aspect: biological process
Evidence codes: IMP mutant phenotype

Genes annotated directly (5):
- arr (arrow): involved in, IMP PMID:16914498
- dsh (dishevelled): involved in, IMP PMID:16914498
- esg (escargot): involved in, IMP PMID:16914498
- Notum (notum): involved in, IMP PMID:16914498
- wg (wingless): involved in, IMP PMID:16914498

Further genes annotated to more specific terms (2):
park Pink1

GO term: regulation of compound eye pigmentation
Any process that modulates the frequency, rate or extent of establishment of a pattern of pigment in the compound eye.
Identifier: GO:0048076
Parent terms: is a regulation of eye pigmentation
Regulates: regulates compound eye pigmentation
Child terms with annotated genes: positive regulation of compound eye pigmentation (2)
